# Head tremor

Organism: Homo sapiens
Source: DisGeNET, all sources
Class: Sign or Symptom

Score 0.1 to 0.3 (18):
- DNMT1 (DNA methyltransferase 1)
- FGF14 (fibroblast growth factor 14)
- IFRD1 (interferon related developmental regulator 1)
- ITPR1 (inositol 1,4,5-trisphosphate receptor type 1)
- MTM1 (myotubularin 1)
- PEX6 (peroxisomal biogenesis factor 6)
- PPP2R2B (protein phosphatase 2 regulatory subunit Bbeta)
- SCP2 (sterol carrier protein 2)
- CACNA1G (calcium voltage-gated channel subunit alpha1 G)
- STUB1 (STIP1 homology and U-box containing protein 1)
- NOP56 (NOP56 ribonucleoprotein)
- AFG3L2 (AFG3 like matrix AAA peptidase subunit 2)
- SETX (senataxin)
- PIK3R5 (phosphoinositide-3-kinase regulatory subunit 5)
- CIZ1 (CDKN1A interacting zinc finger protein 1)
- GBA2 (glucosylceramidase beta 2)
- ANO3 (anoctamin 3)
- SLC52A2 (solute carrier family 52 member 2)

Score below 0.1, mostly text-mined (3):
CACNA1A, COX8A, RPGRIP1L

UMLS: C0239882
